Pathway: Immunoregulatory interactions between a Lymphoid and a non-Lymphoid cell
Species: Rattus norvegicus
Database: Reactome, Enrichment Map gene sets
Identifier: 10185031
Note: members projected from human orthologs

Genes (195):
AABR07034730.2, AABR07044308.1, AABR07060971.1, AABR07061001.1, AABR07065782.1, AABR07065808.1, AABR07065812.2, AABR07065813.1, B2m, C3, Cd160, Cd19, Cd1d1, Cd200, Cd200r1l, Cd22, Cd226, Cd247, Cd300a, Cd300c2, Cd300c2l1, Cd300e, Cd300lb, Cd300lg, Cd33,
Cd34, Cd3d, Cd3e, Cd3g, Cd40, Cd40lg, Cd81, Cd8a, Cd8b, Cd96, Clec4g, Crtam, Cxadr, ENSRNOG00000062324, ENSRNOG00000062682, ENSRNOG00000062762, ENSRNOG00000062853, ENSRNOG00000062915, ENSRNOG00000062976, ENSRNOG00000063148, ENSRNOG00000063329, ENSRNOG00000063340, ENSRNOG00000063341, ENSRNOG00000063422, ENSRNOG00000063550,
ENSRNOG00000063572, ENSRNOG00000063707, ENSRNOG00000063791, ENSRNOG00000064041, ENSRNOG00000064061, ENSRNOG00000064085, ENSRNOG00000064245, ENSRNOG00000064481, ENSRNOG00000064582, ENSRNOG00000064836, ENSRNOG00000065160, ENSRNOG00000065181, ENSRNOG00000065237, ENSRNOG00000065406, ENSRNOG00000065564, ENSRNOG00000065629, ENSRNOG00000065670, ENSRNOG00000065675, ENSRNOG00000065690, ENSRNOG00000065855, ENSRNOG00000065908, ENSRNOG00000065955, ENSRNOG00000066010, ENSRNOG00000066072, ENSRNOG00000066203,
ENSRNOG00000066380, ENSRNOG00000066406, ENSRNOG00000066431, ENSRNOG00000066785, ENSRNOG00000066812, ENSRNOG00000066814, ENSRNOG00000066904, ENSRNOG00000066922, ENSRNOG00000066926, ENSRNOG00000066971, ENSRNOG00000067010, ENSRNOG00000067025, ENSRNOG00000067233, ENSRNOG00000067273, ENSRNOG00000067516, ENSRNOG00000067603, ENSRNOG00000067643, ENSRNOG00000067679, ENSRNOG00000067883, ENSRNOG00000068055, ENSRNOG00000068059, ENSRNOG00000068074, ENSRNOG00000068381, ENSRNOG00000068499, ENSRNOG00000068847,
ENSRNOG00000069193, ENSRNOG00000069427, ENSRNOG00000069491, ENSRNOG00000069766, ENSRNOG00000069828, ENSRNOG00000069901, ENSRNOG00000069940, ENSRNOG00000070091, ENSRNOG00000070192, ENSRNOG00000070244, ENSRNOG00000070247, ENSRNOG00000070481, ENSRNOG00000070810, ENSRNOG00000070812, ENSRNOG00000070816, ENSRNOG00000070832, ENSRNOG00000070909, ENSRNOG00000070933, ENSRNOG00000071049, ENSRNOG00000071091, Fcgr2a, Fcgr2b, Fcgr3a, H2-m10.6l, Hcst,
Icam1, Icam2, Icam4, Icam5, Ifitm1, Ifitm2, Ifitm2-ps2, Ifitm3, Ifitm3-ps1, Ifitm3-ps2, Ifitm6, Ighl4, Igkv2-112l1, Igkv8-30l1, Igkvl-ps6, Igkvl10, Igkvl12, Igkvl13, Iglc1, Igll1, Itga4, Itgal, Itgb1, Itgb2, Itgb7,
Jaml, Kir3dl1, Klrk1, Lair1, LOC100910497, LOC120093164, Madcam1, Nectin2, Oscar, Pianp, Pvr, RT1-A-ps, RT1-CE1, RT1-CE10, RT1-CE14, RT1-CE16, RT1-CE2, Rt1-ec3, RT1-M1-2, RT1-M1-4, RT1-M1-5, RT1-M10-ps1, RT1-M10-ps5, RT1-M2, RT1-M3-1,
RT1-M5, RT1-N3, RT1-O1l1, RT1-S3, Sell, Siglec1, Siglece, Siglecf, Siglecg, Siglech, Slamf6, Slamf7, Trav19, Trbv16, Trem1, Trem2, Treml2, Treml4, Tyrobp, Vcam1
